CLK1 (CDC like kinase 1)
Homo sapiens, KEA3, GTEx.coexp library

Content: genes co-expressed with the kinase across GTEx samples

Co-expressed genes (300):
ABCA10, ABCD4, ACCS, ACIN1, ADAMTS9-AS2, AFAP1L2, AGAP6, AGO3, AHSA2P, AKAP17A, ALG13, AMT, ANAPC4, ANKRD10, ANKRD49, ANKZF1, ARGLU1, ARMCX4, ASXL1, ATF7, ATXN2, BCLAF1, CALCOCO1, CASP12, CASP4LP,
CCDC14, CCDC66, CCNL1, CCNL2, CCNT2, CDK13, CDK5RAP3, CDK9, CENPC, CEP290, CEP44, CEP95, CGGBP1, CHD6, CHKB, CHROMR, CLASRP, CLIC2, CLK2, CMAHP, CPSF6, CPSF7, CREBRF, CREBZF, CSAD,
CSNK1E, CTDSP2, DDX17, DDX39B, DDX5, DENND6A, DIDO1, DIP2A, DMTF1, DPH7, DVL3, E2F5, EBF4, EFHC1, EMSY, ENGASE, EOLA1-DT, EOLA2-DT, EPC1, EXD3, EZH1, FAM111A, FAM193B, FHIP2B, FLT4,
FNBP4, FUBP1, GABPB2, GATAD1, GFOD3P, GNRH1, GSTM2, GTF2IRD2B, HDAC7, HEXD, HGSNAT, HMGB1, HNRNPA3, HNRNPDL, HNRNPH1, HNRNPH3, HP1BP3, ICE2, IKBKB, IKZF5, ING5, INO80D, INPPL1, INTS3, INTU,
IRF3, KANSL1L, KAT2A, KCNQ1OT1, KHDC4, KLF3-AS1, KLHDC1, KMT2A, KMT2E, KRABD4, LAMA5, LENG8, LTBP3, LUC7L, LUC7L2, LZTR1, LZTS2, MALAT1, MAML1, MAN2C1, MDM4, MED12, METTL17, METTL3, MICA,
MON2, MPHOSPH8, MRNIP, MSANTD2, MYO15B, MZF1, N4BP2L1, N4BP2L2, NEAT1, NFATC4, NKTR, NPHP3, NPIPB5, NR2F2, NSD3, NSUN5P1, NUMA1, NXF1, ODF2L, OFD1, OGT, PAN2, PAN3, PAPLN, PAXBP1,
PCED1A, PCGF3, PFDN5, PHF11, PHF2, PHF3, PHIP, PI4KB, PLCG1, PLEKHH2, PLSCR4, PNISR, PNN, POFUT2, POGZ, POLI, PRP4K, PRPF3, PRPF39, PSMA3-AS1, PTAR1, PTPN12, RAD52, RAPGEF3, RASA2,
RBM19, RBM25, RBM33, RBM39, RBM5, RBM6, RBMX, RGL2, RHOJ, RNF217, RNPC3, RPL24, RPL34, RPS27, RPS27A, RSRC2, RSRP1, RXRB, SDHAP1, SDHAP2, SENP6, SENP7, SETD5, SF3B1, SFSWAP,
SH3BP5-AS1, SLC25A27, SMAD4, SNHG7, SNRNP70, SOX13, SPICE1, SREK1, SRRM1, SRRM2, SRSF1, SRSF11, SRSF2, SRSF3, SRSF4, SRSF5, SRSF6, SRSF7, STAT2, STX16, SUN1, SUPT7L, TAF1C, TARDBP, TBC1D20,
TCF7L1, THAP9-AS1, THBS3, THOC1, TIA1, TIAL1, TMEM259, TMEM50B, TNS2, TOP3B, TRA2A, TRIM52, TRMT10B, TRMT13, TTC14, TTC17, TTC28-AS1, TTLL3, TUG1, TULP3, U2SURP, UBA7, UCKL1, UHRF2, UNK,
VPS13C, VPS54, WBP1, WDR11, WDR19, WDR27, WDR33, WDR59, WDR6, WDR86, WSB1, YJU2B, YTHDC1, ZBED5, ZBTB25, ZC3H11A, ZCCHC8, ZFC3H1, ZFP14, ZFP62, ZMAT1, ZNF133, ZNF135, ZNF140, ZNF160,
ZNF182, ZNF251, ZNF266, ZNF280D, ZNF354B, ZNF37BP, ZNF471, ZNF506, ZNF512, ZNF514, ZNF548, ZNF558, ZNF559, ZNF577, ZNF638, ZNF662, ZNF678, ZNF76, ZNF767P, ZNF783, ZNF83, ZNF841, ZNF862, ZNF875, ZRANB2
